presumptive rhombomere 2
Danio rerio, ZFIN single-gene phenotypes, by affected structure or process

Embryonic structure, part of the neural keel, that gives rise to rhombomere 2.

Identifier: ZFA:0001208
Parent terms: is a anatomical entity; is a embryonic structure; part of hindbrain neural keel
Aspect: zebrafish anatomy

Genes whose perturbation gives this phenotype (1):
- hoxb1a (homeobox B1a): (spatial pattern) hoxb1a<sa1191/sa1191> ZDB-PUB-180303-2
